Set: cxcr6
Species: Homo sapiens
Database: Harmonizome dataset GeneRIF Biological Term Annotations
Description: chemokine (C-X-C motif) receptor 6.  (NCBI Entrez Gene Database, 10663)
Set type: biological term
Association: gene-biological term associations from literature-supported statements describing functions of genes
Measurement: association by literature curation

Genes (8):
VEGFA, CXCR3, CCR6, CXCR6, GPR15, CXCL16, CCR5, CCR1
